Organism: Homo sapiens
Source: Enrichr library Jensen COMPARTMENTS
Set type: proteins located in a subcellular compartment
Resource: http://compartments.jensenlab.org/

Genes (10):
- NPAT (nuclear protein, coactivator of histone transcription)
- SMN2 (survival of motor neuron 2, centromeric)
- GEMIN7 (gem nuclear organelle associated protein 7)
- GEMIN5 (gem nuclear organelle associated protein 5)
- GEMIN4 (gem nuclear organelle associated protein 4)
- GEMIN8 (gem nuclear organelle associated protein 8)
- GEMIN2 (gem nuclear organelle associated protein 2)
- ZPR1 (ZPR1 zinc finger)
- GEMIN6 (gem nuclear organelle associated protein 6)
- DDX20 (DEAD-box helicase 20)

Set: Gemini of coiled bodies
